sarcosine dehydrogenase activity
Rattus norvegicus, Gene Ontology annotations

Catalysis of the reaction: sarcosine + H2O + electron-transfer flavoprotein = glycine + formaldehyde + reduced electron-transfer flavoprotein.

Identifier: GO:0008480
Parent terms: is a oxidoreductase activity, acting on the CH-NH group of donors, flavin as acceptor
Aspect: molecular function
Evidence codes: IBA biological aspect of ancestor; IDA direct assay; IEA electronic annotation

Genes annotated directly (1):
- Sardh (sarcosine dehydrogenase): enables, IDA PMID:2417560; IDA PMID:6163778; IEA; IBA
